Organism: Rattus norvegicus
Source: Gene Ontology annotations
Aspect: biological process
Evidence codes: ISO sequence orthology

Genes annotated directly (3):
- Apoe (apolipoprotein E): involved in, ISO
- App (amyloid beta precursor protein): involved in, ISO
- Chrna7 (cholinergic receptor nicotinic alpha 7 subunit): involved in, ISO

Further genes annotated to more specific terms (13):
Clu, Cryab, Hspg2, Ldlr, Mir31, Pfdn1, Pfdn2, Pfdn4, Pfdn5, Pfdn6, Psen1, Trem2, Usp8

GO term: regulation of amyloid fibril formation
Any process that modulates the frequency, rate or extent of amyloid fibril formation.
Identifier: GO:1905906
Parent terms: is a regulation of protein metabolic process; is a regulation of supramolecular fiber organization
Regulates: regulates amyloid fibril formation
Child terms with annotated genes: negative regulation of amyloid fibril formation (12); positive regulation of amyloid fibril formation (3)
